Progressive Neurological Conditions (part 5 of 15)
Homo sapiens, PanelApp Australia gene panels (green: diagnostic grade; amber: borderline; red: low evidence)

Parent terms: is a Neurology and neurodevelopmental disorders

Genes on the panel, continued:
- ELAC2: green, (biallelic; Combined oxidative phosphorylation deficiency 17, MIM#615440) PMID:23849775 PMID:31045291
- ELFN1: green, (biallelic; Dursun-Ozgul neurodevelopmental syndrome, MIM# 621344)
- ELOVL1: green, (monoallelic; Ichthyotic keratoderma, spasticity, hypomyelination, and dysmorphic facies, MIM# 618527) PMID:29496980 PMID:32123819; (monoallelic; Ichthyotic keratoderma, spasticity, hypomyelination, and dysmorphic facies, MIM#	618527) PMID:29496980 PMID:32123819 | red, (monoallelic; Ichthyotic keratoderma, spasticity, hypomyelination, and dysmorphic facies, 618527)
- ELOVL4: green, (biallelic; Ichthyosis, spastic quadriplegia, and mental retardation (MIM#614457)) PMID:22100072 PMID:24571530; (monoallelic; Spinocerebellar ataxia 34 133190; Spinocerebellar ataxia 34, 133190)
- ELOVL5: green, (monoallelic; Spinocerebellar ataxia 38, MIM#615957) PMID:25065913
- ELP1 (elongator acetyltransferase complex subunit 1): green, (biallelic; Familial dysautonomia; NEUROPATHY, HEREDITARY SENSORY AND AUTONOMIC, TYPE III) PMID:17985250 PMID:11179021; (biallelic; Dysautonomia, familial, 223900; Riley-Day syndrome MONDO:0009131) PMID:11179008 PMID:11179021 | red, (biallelic; neurodevelopmental disorder, MONDO:0700092, ELP1-related)
- EMC1: green, (monoallelic; Neurodevelopmental disorder, MONDO:0700092, EMC1-related) PMID:35234901 PMID:26942288
- EMC10: green, (biallelic; Neurodevelopmental disorder with dysmorphic facies and variable seizures, MIM# 619264) PMID:32869858 PMID:33531666
- EMD: green, (x-linked; Emery-Dreifuss muscular dystrophy 1, X-linked 310300) PMID:21697856 PMID:31802929
- EMILIN1: amber, (monoallelic; Neuronopathy, distal hereditary motor, type X, MIM# 620080; Peripheral neuropathy) PMID:31978608 PMID:26462740
- EML1: green, (biallelic; Band heterotopia (MIM# 600348)) PMID:31710781
- EMX2 (empty spiracles homeobox 2): red, (monoallelic; Schizencephaly, MIM# 269160) PMID:8528262 PMID:9359037
- ENG: green, (monoallelic; Telangiectasia, hereditary hemorrhagic, type 1 187300) PMID:15024723 PMID:20301525
- ENO3: green, (biallelic; Glycogen storage disease XIII, MIM#612932) PMID:31741825 PMID:11506403; (biallelic; Glycogen storage disease XIII 612932) PMID:11506403 PMID:31741825
- ENTPD1: green, (biallelic; Spastic paraplegia 64, autosomal recessive, MIM# 615683) PMID:35471564; (biallelic; Spastic paraplegia 64, autosomal recessive MIM#615683) PMID:24482476 PMID:30652007
- EOGT: green, (biallelic; Adams-Oliver syndrome 4 (MIM  #615297); scalp aplasia cutis congenita)
- EP400: green, (biallelic; neurodevelopmental disorder with or without early-onset generalized epilepsy - MONDO:0030930) PMID:39708813
- EPB41L3: green, (biallelic; neurodevelopmental disorder with seizures, hypotonia, and brain imaging abnormalities MONDO:0030063) PMID:39292993
- EPG5: green, (biallelic; Vici syndrome MIM#242840; Congenital disorders of autophagy) PMID:23222957 PMID:26715604; (biallelic; Disorders of autophagy; Vici syndrome MONDO:0009452) PMID:33674710 PMID:34130600; (biallelic; neurodevelopmental disorder with parkinsonism or other movement abnormalities MONDO:0980990) PMID:41159719 PMID:41053928; (biallelic; Neurodevelopmental disorder with parkinsonism or other movement abnormalities, MIM# 621506) PMID:41053928 PMID:36410285; 1 more
- EPHB4: green, (monoallelic; Capillary malformation-arteriovenous malformation 2, 618196)
- EPM2A: green, (biallelic; Epilepsy, progressive myoclonic 2A (Lafora), MIM# 254780) PMID:9771710; (biallelic; Epilepsy, progressive myoclonic 2A (Lafora) MIM#254780) PMID:12019207; (biallelic; Lafora disease MONDO:0009697) PMID:9771710 PMID:9931343; (biallelic; Progressive myoclonic epilepsy 2A, Lafora, 254780; Epilepsy, progressive myoclonic 2A (Lafora) 254780) | amber, (biallelic; Epilepsy, progressive myoclonic 2A (Lafora), MIM# 254780; Progressive Myoclonic Epilepsy) PMID:27574708 PMID:28818698
- EPRS1: green, (biallelic; Leukodystrophy, hypomyelinating, 15, MIM#	617951) PMID:29576217
- ERAL1 (Era like 12S mitochondrial rRNA chaperone 1): amber, (biallelic; Perrault syndrome 6, MIM#	617565) PMID:28449065
- ERBB2: red, (biallelic; Visceral neuropathy, familial, 2, autosomal recessive, MIM # 619465, Complex neurocristinopathy) PMID:33497358
- ERBB3 (erb-b2 receptor tyrosine kinase 3): green, (biallelic; Visceral neuropathy, familial, 1, autosomal recessive, MIM# 243180; Complex neurocristinopathy) PMID:17701904 PMID:31752936
- ERBB4: green, (monoallelic; Amyotrophic lateral sclerosis 19 MIM#615515) PMID:24119685 PMID:28889094
- ERCC2: amber, (biallelic; Trichothiodystrophy 1, photosensitive 601675) PMID:29451896
- ERCC3: red, (biallelic; Trichothiodystrophy 2, photosensitive 616390); (biallelic; Xeroderma pigmentosum, group B, MIM# 610651) PMID:16947863 PMID:20301571
- ERCC4: green, (biallelic; Cerebellar ataxia; Xeroderma pigmentosum, group F, MIM#	278760) PMID:29403087 PMID:28431612 | red, (biallelic; ERCC4-related neuropathy MONDO:0100545) PMID:38040034 PMID:35699229
- ERCC5 (ERCC excision repair 5, endonuclease): red, (biallelic; Xeroderma pigmentosum, group G; Cockayne syndrome, MIM# 278780) PMID:20301571 PMID:26884178
- ERCC6: green, (biallelic; Cockayne syndrome, type B, MIM#133540) PMID:17092472 PMID:20522568; (biallelic; Cockayne syndrome; UV-sensitive syndrome); (biallelic; Cockayne syndrome, type B MIM#133540) PMID:25453614 PMID:20301516
- ERCC6L2: red, (biallelic; Bone marrow failure syndrome 2, MIM#615715) PMID:29987015 PMID:24507776
- ERCC8: green, (biallelic; Cockayne syndrome, type A, MIM# 216400) PMID:26204423 PMID:17092472; (biallelic; Cockayne syndrome, type A MIM#216400); (biallelic; Cockayne Syndrome; UV-sensitive syndrome)
- ERLIN1: green, (biallelic; Spastic paraplegia 62, 615681; Hereditary spastic paraplegia) | red, (biallelic; Amyotrophic lateral sclerosis) PMID:29453415
- ERLIN2 (ER lipid raft associated 2): green, (both monoallelic and biallelic; Spastic paraplegia 18, autosomal recessive, MIM# 611225; Spastic paraplegia 18A, autosomal dominant, MIM# 620512) PMID:23109145 PMID:21330303; (both monoallelic and biallelic; hereditary spastic paraplegia 18 MONDO:0012639) PMID:38607533 PMID:38427163
- ESAM (endothelial cell adhesion molecule): green, (biallelic; Neurodevelopmental disorder with intracranial haemorrhage, seizures, and spasticity, MIM# 620371) PMID:36996813
- ESRRG: green, (monoallelic; Movement disorder, MONDO:0005395, ESRRG-related) PMID:41265451
- ETFA: green, (biallelic; Glutaric acidemia IIA MIM#231680; Multiple acyl-CoA dehydrogenase deficiency (MADD)) PMID:1882842 PMID:12815589; (biallelic; Glutaric acidemia IIA, MIM# 231680); (biallelic; Glutaric acidemia IIA 231680) PMID:21347544 PMID:1430199
- ETFB: green, (biallelic; Glutaric acidemia IIB MIM#231680; Multiple acyl-CoA dehydrogenase deficiency (MADD)) PMID:12815589 PMID:7912128; (biallelic; Glutaric acidemia IIB, MIM# 231680) | amber, (biallelic; Glutaric acidemia IIB 231680) PMID:12815589 PMID:7912128
- ETFDH: green, (biallelic; Glutaric acidemia IIC, MIM# 231680); (biallelic; Multiple acyl-CoA dehydrogenase deficiency MONDO:0009282; sensory neuropathy) PMID:32608139 PMID:35309592; (biallelic; Glutaric acidemia IIC MIM#231680; Multiple acyl-CoA dehydrogenase deficiency (MADD)) PMID:19249206 PMID:17412732; (biallelic; Glutaric acidemia IIC 231680) PMID:17412732 PMID:27038534; 1 more | amber, (biallelic; Glutaric acidemia IIC	231680) PMID:17412732
- ETHE1: green, (biallelic; Ethylmalonic encephalopathy , MIM#602473) PMID:14732903 PMID:28933811; (biallelic; Ethylmalonic encephalopathy, MIM#	602473) PMID:18593870
- EWSR1 (EWS RNA binding protein 1): red, (monoallelic; Amyotrophic lateral sclerosis) PMID:29731676 PMID:22454397
- EXOC7: green, (biallelic; brain atrophy; seizures)
- EXOSC3: green, (biallelic; Pontocerebellar hypoplasia, type 1B, MIM# 614678) PMID:22544365 PMID:23284067 | amber, (biallelic; Pontocerebellar hypoplasia, type 1b; dHMN/dSMA); (biallelic; Pontocerebellar hypoplasia, type 1B	614678; Intellectual disability) PMID:28687512; (biallelic; Pontocerebellar hypoplasia, type 1b; Complicated hereditary spastic paraplegia) PMID:25149867 PMID:23975261 | red, (biallelic; Pontocerebellar hypoplasia, type 1B, 614678)
- EXOSC4: red, (biallelic; Neurodevelopmental disorder, MONDO:0700092) PMID:39009343 PMID:37961665
- EXOSC5: green, (biallelic; Cerebellar ataxia, brain abnormalities, and cardiac conduction defects, MIM# 619576; Short stature) PMID:32504085 PMID:29302074
- EXOSC8: green, (biallelic; dHMN/dSMA; Pontocerebellar hypoplasia, type 1c, MIM# 616081) PMID:24989451 | red, (biallelic; Pontocerebellar hypoplasia, type 1C, MIM# 616081) PMID:24989451; (biallelic; Pontocerebellar hypoplasia, type 1C, MIM#616081) PMID:24989451 PMID:29656927
- EXOSC9: green, (biallelic; Pontocerebellar hypoplasia, type 1D, MIM# 618065) PMID:30690203 PMID:29727687
- EXT1: green, (monoallelic; Exostoses, multiple, type 1 133700; Multiple exostoses type I (Disorders of protein O-glycosylation, O-xylosylglycan synthesis deficiencies)) PMID:7550340 PMID:9521425
- EXT2: green, (both monoallelic and biallelic; Seizures, scoliosis, and macrocephaly syndrome 616682; Exostoses, multiple, type 2 133701) PMID:30288735 PMID:30075207; (biallelic; Seizures, scoliosis, and macrocephaly syndrome, MIM#616682)
- EXTL3: green, (biallelic; Immunoskeletal dysplasia with neurodevelopmental abnormalities, MIM# 617425) PMID:28132690 PMID:28148688
- FA2H: green, (biallelic; Spastic paraplegia 35, autosomal recessive, MIM#	612319) PMID:20104589 PMID:23745665; (biallelic; Dystonia; Spastic paraplegia 35, autosomal recessive 612319) PMID:19068277 PMID:20104589; (biallelic; Spastic paraplegia 35, autosomal recessive	MIM#612319) PMID:31135052; (biallelic; Fatty acid hydroxylase-associated neurodegeneration (FAHN)); 2 more | red, (biallelic; Spastic paraplegia 35, autosomal recessive, MIM# 612319)
- FAAHP1: red, (unknown; Pain insensitivity) PMID:30929760
- FAH: green, (biallelic; Tyrosinemia, type I, MIM#	276700)
- FAM111A: green, (monoallelic; Kenny-Caffey syndrome, type 2, MIM# 127000) PMID:32734340 PMID:23996431
- FAM20C: green, (biallelic; Raine syndrome, MIM# 259775) PMID:27862258 PMID:20825432
- FAM50A: amber, (x-linked; Mental retardation syndrome, X-linked, Armfield type (MIM #300261)) PMID:32703943
- FAR1: green, (both monoallelic and biallelic; Cataracts, spastic paraparesis, and speech delay, MIM#619338; Peroxisomal fatty acyl-CoA reductase 1 disorder, MIM#	616154); (both monoallelic and biallelic; Peroxisomal fatty acyl-CoA reductase 1 disorder (MIM#616154); Cataracts, spastic paraparesis, and speech delay, MIM#619338) PMID:25439727 PMID:33239752 | amber, (biallelic; Peroxisomal fatty acyl-CoA reductase 1 disorder, MIM#616154) PMID:25439727
- FARS2: green, (biallelic; Spastic paraplegia 77, autosomal recessive, 617046) PMID:26553276 PMID:25851414; (biallelic; combined oxidative phosphorylation defect type 14 MONDO:0013986) PMID:30250868 PMID:30177229; (biallelic; combined oxidative phosphorylation defect type 14 MONDO:0013986; hereditary spastic paraplegia 77 MONDO:0014882) PMID:30250868 PMID:30177229
- FARSA: green, (biallelic; Rajab interstitial lung disease with brain calcifications 2, MIM#	619013) PMID:31355908 PMID:33598926
- FARSB: green, (biallelic; Rajab syndrome, MIM#613658; interstitial lung disease) PMID:29573043 PMID:19161147
- FASTKD2: green, (biallelic; Combined oxidative phosphorylation deficiency 44, MIM# 618855; FASTKD2-related infantile mitochondrial encephalomyopathy MONDO:0015632) PMID:18771761 PMID:28499982; (biallelic; Mitochondrial complex IV deficiency, MIM#220110) PMID:18771761 PMID:28499982; (biallelic; Combined oxidative phosphorylation deficiency 44 (MIM#618855)) PMID:31944455 PMID:18771761
- FASTKD5: green, (biallelic; Mitochondrial complex IV deficiency, nuclear type 24, MIM# 621431)
- FAT2: green, (monoallelic; Spinocerebellar ataxia 45, MIM#617769) PMID:29053796 PMID:33884300
- FAT3: amber, (biallelic; Peripheral neuropathy MONDO:0005244, FAT3-related) PMID:41937739 PMID:35853984
- FBLN5: green, (monoallelic; HMSN; Neuropathy, hereditary, with or without age-related macular degeneration, MIM#608895) PMID:32757322 PMID:31945625
- FBP1: green, (biallelic; Fructose-1,6-bisphosphatase deficiency, MIM# 229700) PMID:9382095
- FBP2: amber, (monoallelic; Leukodystrophy, childhood-onset, remitting, MIM# 	619864) PMID:33977262
- FBXL4 (F-box and leucine rich repeat protein 4): green, (biallelic; Mitochondrial DNA depletion syndrome 13 (encephalomyopathic type), MIM# 615471) PMID:28383868; (biallelic; Mitochondrial DNA depletion syndrome 13 (encephalomyopathic type) MIM#615471) PMID:28940506 | amber, (biallelic; Mitochondrial DNA depletion syndrome 13 (encephalomyopathic type) MIM#615471)
- FBXO11: green, (monoallelic; Intellectual developmental disorder with dysmorphic facies and behavioral abnormalities, 618089) PMID:30057029 PMID:29796876
- FBXO28: green, (monoallelic; Developmental and epileptic encephalopathy 100, MIM# 619777) PMID:33280099
- FBXO38: amber, (monoallelic; Neuronopathy, distal hereditary motor, type IID, 615575; dHMN/dSMA)
- FBXO7: green, (biallelic; Parkinson disease 15, autosomal recessive MIM#260300) PMID:18513678 PMID:19038853; (biallelic; juvenile parkinsonism; Dystonia); (biallelic; parkinsonian-pyramidal syndrome MONDO:0009830) PMID:20301402
- FCSK: green, (biallelic; Congenital disorder of glycosylation with defective fucosylation 2, MIM#	618324) PMID:30503518 PMID:35718084; (biallelic; Congenital disorder of glycosylation with defective fucosylation 2, MIM# 618324) PMID:30503518
- FDFT1: green, (biallelic; Squalene synthase deficiency, MIM# 618156) PMID:29909962; (biallelic; squalene synthase deficiency MONDO:0032566) PMID:29909962
- FDX2: green, (biallelic; Mitochondrial myopathy, episodic, with optic atrophy and reversible leukoencephalopathy, MIM# 251900; inborn mitochondrial myopathy MONDO:0009637) PMID:24281368 PMID:28803783; (biallelic; Mitochondrial myopathy, episodic, with optic atrophy and reversible leukoencephalopathy MIM#251900) PMID:24281368 PMID:30010796 | amber, (biallelic; Mitochondrial myopathy, episodic, with optic atrophy and reversible leukoencephalopathy MIM#251900) PMID:30010796; (biallelic; Mitochondrial myopathy, episodic, with optic atrophy and reversible leukoencephalopathy	(MIM#251900)) PMID:30010796 PMID:24281368
- FDXR: green, (biallelic; Auditory neuropathy and optic atrophy, MIM#617717; Neurodevelopmental disorder with mitochondrial abnormalities, optic atrophy, and developmental regression, MI) PMID:30250212 PMID:28965846; (biallelic; Neurodevelopmental disorder with mitochondrial abnormalities, optic atrophy, and developmental regression, MIM# 620887) PMID:30250212 PMID:28965846
- FECH (ferrochelatase): amber, (biallelic; EPP1; 177000 PROTOPORPHYRIA, ERYTHROPOIETIC, 1) PMID:20857522 PMID:26387792
- FGD4: green, (biallelic; Charcot Marie Tooth disease, type 4H, 609311; MONDO:0012250) PMID:17564959 PMID:31152969
- FGF12: green, (monoallelic; Developmental and epileptic encephalopathy 47, MIM# 617166) PMID:32645220 PMID:27164707
- FGF13: green, (x-linked; Developmental and epileptic encephalopathy 90, MIM# 301058; Intellectual disability) PMID:33245860
- FGF14: green, (monoallelic; Spinocerebellar ataxia 27 MIM#609307)
- FGFR1: green, (monoallelic; Hartsfield syndrome	(MIM#615465)) PMID:26937548 PMID:31512363
- FGFR3: green, (monoallelic; Hypochondroplasia, MIM#146000) PMID:24630288 PMID:27485793
- FH: green, (biallelic; Fumarase deficiency, MIM#606812) PMID:20301679 PMID:10805328; (both monoallelic and biallelic; hereditary leiomyomatosis and renal cell cancer MONDO:0007888; fumaric aciduria MONDO:0011730) PMID:11865300 PMID:28300276
- FHL1: green, (x-linked; Reducing body myopathy MONDO:0019948; X-linked Emery-Dreifuss muscular dystrophy MONDO:0010680) PMID:19716112 PMID:20186852
- FICD: green, (biallelic; Spastic paraplegia 92, autosomal recessive, MIM# 620911) PMID:36136088
- FIG4: green, (biallelic; Charcot-Marie-Tooth disease, type 4J, MIM# 611228; MONDO:0012640) PMID:17572665 PMID:21705420; (biallelic; Charcot-Marie-Tooth disease type 4J, MONDO:0012640) PMID:41177402 PMID:40884084; (biallelic; Charcot-Marie-Tooth disease, type 4J 611228; Yunis-Varon syndrome 216340) PMID:30740813 PMID:29688489 | amber, (monoallelic; Amyotrophic Lateral Sclerosis Type 11 (MONDO: 0012945; MIM#612577)) | red, (biallelic; Polymicrogyria, bilateral temporooccipital, MIM#612691) PMID:24598713; (unknown)
- FITM2: green, (biallelic; Siddiqi syndrome MIM#618635; dystonia) PMID:28067622 PMID:30214770
- FKRP: green, (biallelic; Limb-girdle muscular dystrophy; Muscular dystrophy-dystroglycanopathy (congenital with brain and eye anomalies), type) PMID:11592034 PMID:11741828; (biallelic; Muscular dystrophy-dystroglycanopathy (congenital with brain and eye anomalies), type A, 5 613153; Muscular dystrophy-dystroglycanopathy (congenital with or wit); (biallelic; Muscular dystrophy-dystroglycanopathy (limb-girdle), type C, 5 607155) PMID:27602406 PMID:11592034 | amber, (biallelic; Muscular dystrophy-dystroglycanopathy (congenital with brain and eye anomalies), type A, 5, MIM#613153)
- FKTN: green, (biallelic; Muscular dystrophy-dystroglycanopathy MONDO:0018276) PMID:9690476 PMID:19017726; (biallelic; Muscular dystrophy-dystroglycanopathy (with brain and eye anomalies), 253800; Muscular dystrophy-dystroglycanopathy (without mental retardation), 613152) PMID:9690476 PMID:19017726; (biallelic; Muscular dystrophy-dystroglycanopathy (congenital with brain and eye anomalies), type A, 4 253800; Muscular dystrophy-dystroglycanopathy (congenital without men) | red, (biallelic; Muscular dystrophy-dystroglycanopathy (congenital with brain and eye anomalies), type A, 4 253800; Fukuyama congenital muscular dystrophy)
- FLAD1: green, (biallelic; Lipid storage myopathy due to flavin adenine dinucleotide synthetase deficiency MIM#255100) PMID:34454814 PMID:34718578; (biallelic; Lipid storage myopathy due to flavin adenine dinucleotide synthetase deficiency, MIM#	255100) PMID:25058219 PMID:27259049
- FLNA: green, (x-linked; Heterotopia, periventricular, 1, MIM#	300049) PMID:30089473
- FLNC (filamin C): green, (monoallelic; Cardiomyopathy, familial restrictive 5	617047; Myopathy, distal, 4	614065)
- FLVCR1: green, (biallelic; Ataxia, posterior column, with retinitis pigmentosa MIM#609033); (biallelic; Ataxia, posterior column, with retinitis pigmentosa, MIM#	609033) PMID:21267618 PMID:21070897; (biallelic; neurodevelopmental disorder MONDO:0700092, FLVCR1-related) PMID:39306721
- FLVCR2: green, (biallelic; Proliferative vasculopathy and hydranencephaly-hydrocephaly syndrome, MIM# 225790) PMID:30712878 PMID:20206334; (biallelic; Proliferative Vasculopathy And Hydranencephaly-Hydrocephaly Syndrome) PMID:20206334
- FMO3: green, (biallelic; Trimethylaminuria MIM#602079; Disorders and variants of other enzymes that oxidise xenobiotics) PMID:27604308 PMID:9536088
- FOLR1: green, (biallelic; Neurodegeneration due to cerebral folate transport deficiency 613068); (biallelic; Neurodegeneration due to cerebral folate transport deficiency, 613068; Neurodegeneration due to cerebral folate transport deficiency); (biallelic; Neurodegeneration due to cerebral folate transport deficiency, MIM#	613068) PMID:19732866 PMID:30420205; (biallelic; Neurodegeneration due to cerebral folate transport deficiency, MIM# 613068) PMID:19732866 PMID:30420205 | red, (biallelic; Neurodegeneration due to cerebral folate transport deficiency, MIM#	613068) PMID:24556562 PMID:27378809
- FOXG1: green, (monoallelic; Rett syndrome, congenital variant; Dystonia) PMID:27029630; (monoallelic; Rett syndrome, congenital variant, MIM#	613454; Developmental and Epileptic Encephalopathy); (monoallelic; Rett syndrome, congenital variant, MIM# 613454) PMID:18571142 PMID:30842224 | red, (monoallelic; Rett syndrome)
- FOXJ3: amber, (monoallelic; Focal epilepsy, MONDO:0005384, FOXJ3-related) PMID:41803108
- FOXM1: amber, (monoallelic; Moyamoya disease MONDO:0016820) PMID:38969938
- FOXP1: green, (monoallelic; Intellectual developmental disorder with language impairment with or without autistic features, MIM#	613670) PMID:26633542 PMID:28741757
- FOXRED1: green, (biallelic; Leigh syndrome due to mitochondrial complex I deficiency, MIM#256000) PMID:20858599 PMID:20818383; (biallelic; Mitochondrial complex I deficiency, nuclear type 19 MIM#618241) PMID:33613441
- FRA10AC1: amber, (biallelic; Neurodevelopmental disorder with growth retardation, dysmorphic facies, and corpus callosum abnormalities, MIM#	620113) PMID:34694367 PMID:35871492
- FRMD5 (FERM domain containing 5): green, (monoallelic; Neurodevelopmental disorder with eye movement abnormalities and ataxia, MIM# 620094) PMID:36206744
- FRRS1L: green, (biallelic; Developmental and epileptic encephalopathy, 37 MONDO:0014859) PMID:27236917 PMID:27239025; (biallelic; Developmental and epileptic encephalopathy 37, MIM# 616981; Seizures)
- FTCD: green, (biallelic; Glutamate formiminotransferase deficiency MIM#229100; Disorders of histidine, tryptophan or lysine metabolism)
- FTH1: green, (monoallelic; Neurodegeneration with brain iron accumulation 9, MIM# 620669) PMID:37660254 | red, (monoallelic; Hemochromatosis, type 5, MIM#	615517) PMID:11389486
- FTL (ferritin light chain): green, (monoallelic; Neuroferritinopathy); (monoallelic; Neurodegeneration with brain iron accumulation 3, MIM# 606159) PMID:11438811 PMID:15099026; (monoallelic; Neurodegeneration with brain iron accumulation 3, MIM# 606159) PMID:11438811 PMID:18854324; (monoallelic; 606159 NEURODEGENERATION WITH BRAIN IRON ACCUMULATION 3; LFTD) PMID:23940258 PMID:18413574; 1 more
- FUCA1 (alpha-L-fucosidase 1): green, (biallelic; Fucosidosis; General Leukodystrophy & Mitochondrial Leukoencephalopathy); (biallelic; Fucosidosis, MIM# 230000; MONDO:0009254) PMID:10094192; (biallelic; Fucosidosis, MIM#230000) PMID:31064022
- FUS: green, (monoallelic; Amyotrophic lateral sclerosis 6, with or without frontotemporal dementia, MIM# 608030) PMID:32941707 PMID:32770214; (monoallelic; Amyotrophic lateral sclerosis 6, with or without frontotemporal dementia (MIM#608030)) PMID:19251628 PMID:19251627 | red, (monoallelic; tremor, hereditary essential, 4	MONDO:0013888) PMID:22863194 PMID:23834483
- FUT8: green, (biallelic; Congenital disorder of glycosylation with defective fucosylation, 618005) PMID:29304374
- FXN: green, (biallelic; Friedreich ataxia, MIM# 229300) PMID:10500103 PMID:11351132; (biallelic; Friedreich ataxia, 229300); (biallelic; Friedreich ataxia, MIM#	229300); (biallelic; Friedreich ataxia MIM#229300)
- FXYD2 (FXYD domain containing ion transport regulator 2): amber, (monoallelic; Renal hypomagnesemia 2 MONDO:0007937, Disorders of magnesium metabolism)
- FZR1 (fizzy and cell division cycle 20 related 1): green, (monoallelic; Developmental and epileptic encephalopathy 109, MIM# 620145) PMID:34788397
- G6PC1: green, (biallelic; Glycogen storage disease Ia, MIM# 232200) PMID:8733042
- G6PC3: green, (biallelic; Dursun syndrome 612541; Neutropenia, severe congenital 4, autosomal recessive 612541) PMID:21385794
- GAA: green, (biallelic; Glycogen storage disease II, MIM# 232300; MONDO:0009290) PMID:16917947; (biallelic; Glycogen storage disease II (MIM#232300); MONDO:0009290) PMID:25103075 PMID:27365701; (biallelic; Glycogen storage disease II (MIM#232300)) PMID:25103075 PMID:27365701; (biallelic; Glycogen storage disease II	232300)
- GABBR1: red, (monoallelic; Neurodevelopmental disorder with language delay and variable cognitive abnormalities, MIM#620502)
- GABBR2: green, (monoallelic; Developmental and epileptic encephalopathy, 59 MONDO:0033368; Gamma-aminobutyric acid neurotransmitter disorders) PMID:35850019; (monoallelic; Developmental and epileptic encephalopathy 59, MIM# 617904) PMID:29100083 PMID:25262651
- GABRA1: green, (monoallelic; Epileptic encephalopathy, early infantile, 19, MIM# 615744) PMID:24623842; (monoallelic; Epileptic encephalopathy, early infantile, 19 615744; Rett syndrome) PMID:11992121 PMID:21714819
- GABRA2: green, (monoallelic; Epileptic encephalopathy, early infantile, 78, MIM#	618557) PMID:29961870 PMID:31032849
- GABRA3 (gamma-aminobutyric acid type A receptor subunit alpha3): green, (x-linked; Epilepsy, X-linked 2, with or without impaired intellectual development and dysmorphic features, MIM#	301091)
- GABRA4: green, (monoallelic; Neurodevelopmental disorder MONDO:0700092, GABRA4-related) PMID:35152403 PMID:35781801
- GABRA5: green, (monoallelic; Epileptic encephalopathy, early infantile, 79; OMIM #618559) PMID:31056671 PMID:29961870
- GABRA6 (gamma-aminobutyric acid type A receptor subunit alpha6): red, (monoallelic; BFIE; CAE) PMID:29215089
- GABRB1: green, (monoallelic; Epileptic encephalopathy, early infantile, 45, MIM#	617153) PMID:23934111 PMID:27273810; (monoallelic; Developmental and epileptic encephalopathy, 45 MONDO:0014942; Gamma-aminobutyric acid neurotransmitter disorders) PMID:23934111 PMID:27273810
- GABRB2: green, (monoallelic; epileptic encephalopathy, infantile or early childhood, 2 MONDO:0020631) PMID:38996765; (monoallelic; Epileptic encephalopathy, infantile or early childhood, 2, MIM# 617829) PMID:27789573 PMID:29100083; (monoallelic; Epileptic encephalopathy, infantile or early childhood, 2 MONDO:0020631; Gamma-aminobutyric acid neurotransmitter disorders) PMID:27789573 PMID:35850019
- GABRB3: green, (monoallelic; Developmental and epileptic encephalopathy 43 MIM#617113) PMID:37647766; (monoallelic; Epileptic encephalopathy, early infantile, 43, MIM# 617113) PMID:23934111 PMID:27476654
- GABRD: green, (monoallelic; Intellectual disability; Epilepsy) PMID:15115768 PMID:34633442
- GABRG1: red, (monoallelic; developmental and epileptic encephalopathy MONDO:0100062)
- GABRG2: green, (monoallelic; Epileptic encephalopathy, early infantile, 74 618396; Epilepsy, generalized, with febrile seizures plus, type 3 607681) PMID:11326274 PMID:11326275
- GAD1 (glutamate decarboxylase 1): green, (biallelic; Developmental and epileptic encephalopathy 89, MIM# 619124) PMID:32282878 | red, (biallelic; Cerebralpalsy, spasticquadriplegic,1, 603513) PMID:15571623
- GAL: red, (monoallelic; familial temporal lobe epilepsy 8 MONDO:0014650) PMID:25691535
- GALC: green, (biallelic; Krabbe disease, MIM#	245200); (biallelic; Krabbe disease, MIM# 245200; MONDO:0009499) PMID:20886637; (biallelic; Krabbe disease MIM#245200) PMID:9272171 PMID:11971051 | amber, (biallelic; Krabbe Disease MIM#245200) PMID:20301416 PMID:21070211
- GALE: green, (biallelic; Galactose epimerase deficiency MIM#230350; Disorders of galactose metabolism) PMID:27604308 PMID:9700591
- GALK1: green, (biallelic; Galactokinase deficiency with cataracts MIM#230200; Disorders of galactose metabolism) PMID:27604308 PMID:5129682
- GALM: green, (biallelic; Galactosemia IV MIM#618881; Disorders of galactose metabolism) PMID:30451973 PMID:30910422
- GALNS: green, (biallelic; Mucopolysaccharidosis IVA, MIM# 253000; MONDO:0009659) PMID:9298823
- GALNT2: green, (biallelic; Congenital disorder of glycosylation) PMID:32293671; (biallelic; Congenital disorder of glycosylation, type IIt, MIM# 618885) PMID:32293671
- GALNT3: green, (biallelic; Tumoral calcinosis, hyperphosphatemic, familial, 1, MIM# 211900) PMID:15133511 PMID:20358599
- GALT: green, (biallelic; Galactosemia,	MIM#230400) PMID:30718057; (biallelic; Galactosemia MIM#230400; Disorders of galactose metabolism) PMID:27604308 PMID:2011574
- GAMT: green, (biallelic; Cerebral creatine deficiency syndrome 2 MIM#612736) PMID:19027335 PMID:33996490; (biallelic; Cerebral creatine deficiency syndrome 2 MIM#612736; Disorders of creatinine metabolism) PMID:27604308 PMID:8651275
- GAN (gigaxonin): green, (biallelic; Giant axonal neuropathy-1, MIM# 256850) PMID:11062483; (biallelic; Giant axonal neuropathy-1, MIM#	256850) PMID:26381321 PMID:11062483 | red, (biallelic; Giant axonal neuropathy-1, MIM#256850)
- GARS1 (glycyl-tRNA synthetase 1): green, (both monoallelic and biallelic; Mitochondrial disease (MONDO:0044970), GARS1-related; Spinal muscular atrophy, infantile, James type, MIM# 619042) PMID:17101916 PMID:22462675; (monoallelic; HMSN, dHMN/dSMA; Spinal muscular atrophy, infantile, James type, MIM# 619042) PMID:17101916 PMID:22462675
- GATA3: green, (monoallelic; Hypoparathyroidism, sensorineural deafness, and renal dysplasia, MIM# 146255) PMID:32642802 PMID:19248180
- GATAD2B: amber, (monoallelic; Mental retardation, autosomal dominant 18, OMIM # 615074) PMID:32688057
- GATB: amber, (biallelic; inborn mitochondrial metabolism disorder MONDO:0004069) PMID:30283131 PMID:38703036
- GATC: red, (biallelic; Mitochondrial cardiomyopathy) PMID:30283131
- GATM: green, (biallelic; Cerebral creatine deficiency syndrome 3 MIM#612718) PMID:11555793 PMID:27604308 | amber, (biallelic; Cerebral creatine deficiency syndrome 3, MIM# 612718) PMID:36856349 PMID:12468279
- GBA1 (glucosylceramidase beta 1): green, (biallelic; Gaucher disease, type III, MIM#	231000) PMID:27789132; (biallelic; Gaucher disease, perinatal lethal, MIM# 608013; Gaucher disease, type I, MIM# 230800); (biallelic; 230800 Gaucher disease, type I; 230900 Gaucher disease, type II) PMID:27265538 PMID:27816428; (monoallelic; Parkinson's disease, MONDO:0005180, GBA-related) PMID:35639160 | amber, (other; {Lewy body dementia, susceptibility to} (MIM# 127750)) PMID:23588557 PMID:32439597
